Set: OCIAML2-haematopoietic and lymphoid tissue
Species: Homo sapiens
Database: Enrichr library Achilles fitness
Set type: genes whose shRNA knockdown changes the fitness of a cancer cell line more than in other lines
Resource: http://www.broadinstitute.org/achilles

Fitness increased (95):
PPP1R12A MAP4K2 CDK4 EIF2B5 TNFAIP8 GRIA4 IL17RB ZNF8 OR3A2 ZBTB22 CBR3 EPHA4 PDE1A CALCR GNA13 YAP1 SRP9 TLE1 KDM2A KIF13B AVIL PAFAH1B1 KCNK4 P2RY6 PRP4K
RANBP9 COPS5 HNRNPA1 LIG3 METAP2 ZFYVE9 HNRNPU DNAI7 ZNF41 SLC26A9 UMODL1 RPS6KC1 DCLRE1C NUP214 SLC37A1 SHOX IGFBP5 POP1 HNRNPA1P10 PEX3 CHFR GRIN1 MC5R ERP29 ANKRD49
CASP8AP2 PSMB5 HAUS1 NDUFAB1 FZD3 RGL4 ARHGAP39 PFN1 MAN2B2 THRAP3 DLX3 FZD8 BRSK2 TAAR2 MAN1A2 IFT27 MELK ARL2-SNX15 NFIC TMEM130 SERPINB5 NODAL ADIPOR1 IRX5 LPAR2
NT5C3A HIVEP1 CLNS1A NTRK3 FCGR1A SLC39A12 UBR2 ABCB5 STK32A LYRM2 GTSE1 ACTRT3 SRGAP3 HSPA1A QARS CAP2 RNF168 GRK2 PI4KA EIF5AL1

Fitness decreased (218):
ABCC8, ACKR3, ACOT2, ACOT4, ACTC1, ACTR6, ADAMTSL4, AFF1, AGAP2, AIRE, ANXA4, ANXA8, AP3B1, BAG4, BARHL1, BORCS8-MEF2B, BRD2, BRWD1, CARM1, CBFB, CBLL2, CBS, CDH7, CHRFAM7A, CHRNA4,
CIB4, CNNM4, CPA6, CWC15, CX3CR1, CYB561, CYP51A1, DDAH1, DHX38, DNAH5, DNM1P46, DRD2, DUX1, DUX5, EHMT1, ENPP5, FBH1, FBXL5, FCRLA, FKBP9, FKBP9P1, FRAT1, FURIN, GADD45G, GALNT7,
GCH1, GJA3, GLT8D1, GMPR, GNG7, GPM6B, GPR143, GPR19, GPRC5C, GSDME, GSTP1, HAS1, HDAC8, HLA-A, HLA-B, HLA-G, HLA-H, HLA-J, HLX, HNF4G, HOXA4, HOXA9, HSPA2, HYLS1, IDH1,
INMT, INSM2, IRF8, ISL1, ITGA6, ITGA9, JADE1, JOSD1, KHSRP, KRT4, L3MBTL1, LBP, LOC652119, LPAR4, MAN2A1, MAP7D1, MATN3, MDM4, MED1, MED14, MEF2B, MGAT3, MICA, MOCS2, MPG,
MS4A8, MTCH2, MUL1, MXI1, MYB, MYL12A, MYL12B, NCOR1, NELFE, NES, NHLH2, NLRP3, NPRL2, NRTN, NSMCE1, NUB1, NUP205, OPN1LW, OR1B1, OR1N2, OR2G3, OR2L13, OR3A1, OR51F2, OR51V1,
OR6B3, OSGEP, OXCT2, PARP8, PCDH17, PCDHB4, PCSK4, PDE7B, PHLPP1, PLPP1, PLPP4, PNLIPRP1, POM121, POP7, PPP1R3F, PPP1R8, PRDM7, PRPF3, PSAP, PSIP1, PSMC2, PSMC4, PSME1, PURA, RAB15,
RAB17, RAB33A, RAB5B, RAD17, RAD9A, RAP2C, RASGEF1C, RB1, RBM15, RNF212, RNF24, RNPEP, RNPS1, RPP21, RPS25, RWDD2A, RYR2, SATL1, SCN2A, SEC22C, SGPL1, SLC5A3, SLC7A10, SMC1A, SNRPF,
SORCS2, SOS1, SPI1, SRRT, SRSF7, ST8SIA2, STRN4, STX19, SYT10, SYT13, TARDBP, TCEA3, TFAP4, TFCP2L1, TFPI, TGIF2, THADA, TMEM33, TNFSF11, TNNC2, TRAIP, TRIM39-RPP21, UBE3A, UGT1A3, UGT1A5,
UGT1A7, ULBP3, WFDC10B, YWHAB, ZMIZ1, ZNF124, ZNF195, ZNF20, ZNF222, ZNF227, ZNF234, ZNF248, ZNF497, ZNF513, ZNF560, ZNF625-ZNF20, ZNF672, ZSCAN31
